Organism: Homo sapiens
Source: Harmonizome dataset GO Molecular Function Annotations 2023
Set type: molecular function
Association: gene-molecular function associations from curated gene annotations
Measurement: association by literature curation

Genes (27):
- TAS2R1 (taste 2 receptor member 1)
- TAS2R10 (taste 2 receptor member 10)
- TAS2R13 (taste 2 receptor member 13)
- TAS2R14 (taste 2 receptor member 14)
- TAS2R16 (taste 2 receptor member 16)
- TAS2R19 (taste 2 receptor member 19)
- TAS2R20 (taste 2 receptor member 20)
- TAS2R3 (taste 2 receptor member 3)
- TAS2R30 (taste 2 receptor member 30)
- TAS2R31 (taste 2 receptor member 31)
- TAS2R33 (taste 2 receptor member 33)
- TAS2R36 (taste 2 receptor member 36)
- TAS2R38 (taste 2 receptor member 38)
- TAS2R39 (taste 2 receptor member 39)
- TAS2R4 (taste 2 receptor member 4)
- TAS2R40 (taste 2 receptor member 40)
- TAS2R41 (taste 2 receptor member 41)
- TAS2R42 (taste 2 receptor member 42)
- TAS2R43 (taste 2 receptor member 43)
- TAS2R45 (taste 2 receptor member 45)
- TAS2R46 (taste 2 receptor member 46)
- TAS2R5 (taste 2 receptor member 5)
- TAS2R50 (taste 2 receptor member 50)
- TAS2R60 (taste 2 receptor member 60)
- TAS2R7 (taste 2 receptor member 7)
- TAS2R8 (taste 2 receptor member 8)
- TAS2R9 (taste 2 receptor member 9)

Gene set: bitter taste receptor activity
Combining with soluble bitter compounds to initiate a change in cell activity. These receptors are responsible for the sense of bitter taste. (Gene Ontology, GO_0033038)
Link: http://amigo.geneontology.org/amigo/term/GO:0033038
